# sno(s)RNA metabolic process

Organism: Mus musculus
Source: Gene Ontology annotations
Aspect: biological process
Evidence codes: IMP mutant phenotype

The chemical reactions and pathways involving snoRNA, small nucleolar RNA, any of a class of small RNAs that are associated with the eukaryotic nucleus as components of small nucleolar ribonucleoproteins. They participate in the processing or modifications of many RNAs, mostly ribosomal RNAs (rRNAs) though snoRNAs are also known to target other classes of RNA, including spliceosomal RNAs, tRNAs, and mRNAs via a stretch of sequence that is complementary to a sequence in the targeted RNA.

Genes annotated directly (1):
- Fbl (fibrillarin): acts upstream of or within, IMP PMID:14612397

Further genes annotated to more specific terms (15):
- Exosc4 (exosome component 4)
- Fbll1 (fibrillarin-like 1)
- Nudt16l2 (nudix hydrolase 16 like 2)
- Exosc5 (exosome component 5)
- Larp7 (La ribonucleoprotein 7, transcriptional regulator)
- Zcchc7 (zinc finger, CCHC domain containing 7)
- Nolc1 (nucleolar and coiled-body phosphoprotein 1)
- Exosc10 (exosome component 10)
- Parn (poly(A)-specific ribonuclease (deadenylation nuclease))
- Exosc3 (exosome component 3)
- Tent4b (terminal nucleotidyltransferase 4B)
- Nudt16 (nudix hydrolase 16)
- Dkc1 (dyskeratosis congenita 1, dyskerin)
- Exosc6 (exosome component 6)
- Exosc2 (exosome component 2)

Identifier: GO:0016074
Parent terms: is a RNA metabolic process
Child terms with annotated genes: sno(s)RNA catabolic process (4); box C/D sno(s)RNA metabolic process (3); box H/ACA sno(s)RNA metabolic process (3); sno(s)RNA processing (12)
